Organism: Homo sapiens
Source: Human Protein Atlas

Genes (439):
- IL2RA: (cell type enhanced, 75.8 nCPM)
- TMC8: (cell type enhanced, 160.6 nCPM)
- TTC39C: (cell type enhanced, 361.6 nCPM)
- PARP15: (cell type enhanced, 66.8 nCPM)
- IL27RA: (cell type enhanced, 6.7 nCPM)
- CARMIL2: (cell type enhanced, 10.3 nCPM)
- TRGC1: (cell type enhanced, 7.4 nCPM)
- TBX21: (group enriched, 41.1 nCPM)
- ARHGAP25: (cell type enhanced, 178.7 nCPM)
- SLFN5: (cell type enhanced, 163.0 nCPM)
- CD3D: (cell type enriched, 566.9 nCPM)
- IL17F: (group enriched, 8.3 nCPM)
- TNFSF9: (cell type enhanced, 30.8 nCPM)
- APOBEC3D: (cell type enhanced, 2.3 nCPM)
- STAT4: (cell type enhanced, 1066.4 nCPM)
- PRKCQ: (cell type enhanced, 317.4 nCPM)
- PDE3B: (cell type enhanced, 827.1 nCPM)
- KIF21B: (cell type enhanced, 33.0 nCPM)
- FYB1: (cell type enhanced, 587.4 nCPM)
- CD70: (cell type enhanced, 32.5 nCPM)
- TRAF3IP3: (cell type enhanced, 179.8 nCPM)
- SIDT1: (cell type enhanced, 134.0 nCPM)
- SLC38A1: (cell type enhanced, 547.3 nCPM)
- PTGDR: (cell type enhanced, 62.1 nCPM)
- PYHIN1: (group enriched, 244.0 nCPM)
- CLEC2D: (cell type enhanced, 493.7 nCPM)
- ARHGAP45: (cell type enhanced, 86.1 nCPM)
- DENND1C: (cell type enhanced, 54.1 nCPM)
- TIGIT: (group enriched, 95.9 nCPM)
- LEF1: (cell type enhanced, 142.3 nCPM)
- TNFRSF1B: (cell type enhanced, 186.6 nCPM)
- C16orf54: (cell type enhanced, 45.0 nCPM)
- CD69: (group enriched, 1522.4 nCPM)
- PDE7A: (cell type enhanced, 574.9 nCPM)
- DUSP4 (dual specificity phosphatase 4): (cell type enhanced, 141.7 nCPM)
- TNFRSF18: (cell type enhanced, 44.5 nCPM)
- TMC6 (transmembrane channel like 6): (cell type enhanced, 95.4 nCPM)
- CD247: (group enriched, 626.7 nCPM)
- CCR7: (cell type enhanced, 47.1 nCPM)
- BACH2: (cell type enhanced, 574.9 nCPM)
- TRDC: (cell type enhanced, 49.1 nCPM)
- IL12RB1: (cell type enhanced, 29.2 nCPM)
- GFI1: (cell type enhanced, 23.1 nCPM)
- CCR6: (cell type enhanced, 3.0 nCPM)
- SLAMF1: (cell type enhanced, 93.9 nCPM)
- KLRF2: (cell type enhanced, 1.9 nCPM)
- CD2: (group enriched, 525.2 nCPM)
- XCL2 (X-C motif chemokine ligand 2): (group enriched, 141.8 nCPM)
- EVL: (cell type enhanced, 473.3 nCPM)
- SP140: (cell type enhanced, 215.7 nCPM)
- TNFRSF4: (cell type enhanced, 34.5 nCPM)
- OR4D1 (olfactory receptor family 4 subfamily D member 1): (cell type enhanced, 1.2 nCPM)
- SLA2: (cell type enhanced, 124.3 nCPM)
- FLT3LG: (cell type enhanced, 23.4 nCPM)
- TNFRSF9 (TNF receptor superfamily member 9): (cell type enhanced, 44.5 nCPM)
- EOMES: (group enriched, 37.2 nCPM)
- RCSD1: (cell type enhanced, 194.3 nCPM)
- PIP4K2A: (cell type enhanced, 801.7 nCPM)
- EML4: (cell type enhanced, 898.7 nCPM)
- F2RL2: (cell type enhanced, 7.1 nCPM)
- GMFG: (cell type enhanced, 299.5 nCPM)
- TESPA1 (thymocyte expressed, positive selection associated 1): (cell type enhanced, 85.0 nCPM)
- SCML4: (cell type enhanced, 385.4 nCPM)
- CCL1: (group enriched, 2.6 nCPM)
- HECA: (cell type enhanced, 235.2 nCPM)
- CD84: (cell type enhanced, 72.3 nCPM)
- GALM: (cell type enhanced, 215.2 nCPM)
- IL4: (cell type enhanced, 1.9 nCPM)
- JAK3: (cell type enhanced, 67.6 nCPM)
- PTGER2: (cell type enhanced, 53.9 nCPM)
- CD96: (cell type enhanced, 830.2 nCPM)
- FGD3: (cell type enhanced, 113.5 nCPM)
- ADGRG5: (cell type enhanced, 30.8 nCPM)
- TRAV8-2: (cell type enhanced, 3.8 nCPM)
- KLRG1: (cell type enhanced, 98.3 nCPM)
- ZFYVE28: (cell type enhanced, 141.7 nCPM)
- GMIP: (cell type enhanced, 34.3 nCPM)
- DTHD1: (cell type enhanced, 128.2 nCPM)
- SLAMF6 (SLAM family member 6): (cell type enhanced, 136.4 nCPM)
- TRAV13-2: (cell type enhanced, 3.0 nCPM)
- IL7R: (group enriched, 1496.2 nCPM)
- TARP: (cell type enhanced, 26.0 nCPM)
- CCR8 (C-C motif chemokine receptor 8): (group enriched, 3.2 nCPM)
- CD8B: (group enriched, 153.6 nCPM)
- RASGRP1: (cell type enhanced, 204.6 nCPM)
- FYN: (cell type enhanced, 2000.5 nCPM)
- AP3M2: (cell type enhanced, 88.5 nCPM)
- IL2RG (interleukin 2 receptor subunit gamma): (cell type enhanced, 6.8 nCPM)
- CSF2: (cell type enhanced, 18.4 nCPM)
- TRIM22: (cell type enhanced, 123.2 nCPM)
- CDKN1B: (cell type enhanced, 184.1 nCPM)
- SIRPG: (cell type enhanced, 44.4 nCPM)
- CD160: (cell type enhanced, 36.7 nCPM)
- TNIP3: (cell type enhanced, 106.3 nCPM)
- TRGV8: (cell type enhanced, 3.0 nCPM)
- RGCC: (cell type enhanced, 437.0 nCPM)
- PVRIG: (cell type enhanced, 1.2 nCPM)
- GPR68: (cell type enhanced, 28.1 nCPM)
- ZNF101: (cell type enhanced, 47.3 nCPM)
- NLRC3: (cell type enhanced, 73.6 nCPM)
- RASAL3: (cell type enhanced, 92.5 nCPM)
- RNF166 (ring finger protein 166): (cell type enhanced, 60.4 nCPM)
- TRAV6 (T cell receptor alpha variable 6): (cell type enriched, 3.9 nCPM)
- TSEN54: (cell type enhanced, 77.4 nCPM)
- ANXA2R: (cell type enhanced, 1.1 nCPM)
- DUSP2: (cell type enhanced, 613.2 nCPM)
- NLRP1: (cell type enhanced, 157.4 nCPM)
- LAPTM5: (cell type enhanced, 301.3 nCPM)
- PASK: (cell type enhanced, 30.6 nCPM)
- PATL2: (cell type enhanced, 21.9 nCPM)
- ICOS: (group enriched, 299.8 nCPM)
- NLRC5: (cell type enhanced, 140.1 nCPM)
- IFNG (interferon gamma): (group enriched, 232.0 nCPM)
- FCRL6: (group enriched, 35.6 nCPM)
- GLIPR1: (cell type enhanced, 182.6 nCPM)
- ABI3: (cell type enhanced, 41.3 nCPM)
- PLCXD2: (cell type enhanced, 42.9 nCPM)
- ZBP1: (cell type enhanced, 32.7 nCPM)
- OXNAD1 (oxidoreductase NAD binding domain containing 1): (cell type enhanced, 335.9 nCPM)
- FXYD5: (cell type enhanced, 282.9 nCPM)
- ENSG00000285868: (cell type enhanced, 26.0 nCPM)
- DOCK2: (cell type enhanced, 308.7 nCPM)
- AGAP2: (cell type enhanced, 20.9 nCPM)
- ASTL: (cell type enhanced, 42.5 nCPM)
- XCL1: (group enriched, 155.1 nCPM)
- ARHGAP30 (Rho GTPase activating protein 30): (cell type enhanced, 103.9 nCPM)
- AKNA: (cell type enhanced, 306.8 nCPM)
- ERFL: (cell type enhanced, 4.4 nCPM)
- SLAMF7: (cell type enhanced, 51.3 nCPM)
- RGS1: (cell type enhanced, 775.6 nCPM)
- FASLG: (group enriched, 25.0 nCPM)
- CORO1A: (cell type enhanced, 281.8 nCPM)
- BCL2: (cell type enhanced, 738.2 nCPM)
- GPR65: (cell type enhanced, 143.4 nCPM)
- IL9R: (cell type enhanced, 6.5 nCPM)
- TRAC: (cell type enriched, 482.1 nCPM)
- IFNL1: (group enriched, 2.3 nCPM)
- LY9: (cell type enhanced, 73.5 nCPM)
- STK17A: (cell type enhanced, 479.3 nCPM)
- IL12RB2: (cell type enhanced, 135.9 nCPM)
- PARP8: (cell type enhanced, 1713.9 nCPM)
- CD200R1: (cell type enhanced, 29.6 nCPM)
- CDC14A: (cell type enhanced, 544.4 nCPM)
- RNF19A: (cell type enhanced, 702.4 nCPM)
- LAG3: (cell type enhanced, 55.0 nCPM)
- RAC2: (cell type enhanced, 245.8 nCPM)
- ITGAL: (cell type enhanced, 186.8 nCPM)
- SOAT2: (cell type enhanced, 2.7 nCPM)
- TRGV10: (group enriched, 11.1 nCPM)
- PTPN22: (cell type enhanced, 561.3 nCPM)
- KLF12: (cell type enhanced, 703.4 nCPM)
- TRPV2: (cell type enhanced, 29.2 nCPM)
- LIMD2: (cell type enhanced, 2.6 nCPM)
- TAP1: (cell type enhanced, 5.5 nCPM)
- IL22: (cell type enriched, 50.4 nCPM)
- ARHGAP9: (cell type enhanced, 76.9 nCPM)
- TCF7: (cell type enhanced, 125.9 nCPM)
- NMUR1: (cell type enhanced, 5.7 nCPM)
- SGTB: (cell type enhanced, 49.3 nCPM)
- FFAR3: (cell type enhanced, 1.2 nCPM)
- MPZL3: (cell type enhanced, 231.4 nCPM)
- TRBC2: (cell type enhanced, 292.6 nCPM)
- CD244 (CD244 molecule): (cell type enhanced, 22.8 nCPM)
- SEMA4D: (cell type enhanced, 239.3 nCPM)
- BATF: (cell type enhanced, 174.2 nCPM)
- TRAV20: (cell type enriched, 1.2 nCPM)
- ARHGEF1: (cell type enhanced, 141.9 nCPM)
- IPCEF1: (cell type enhanced, 54.0 nCPM)
- ENSG00000265118: (cell type enhanced, 1.2 nCPM)
- CD6: (cell type enriched, 196.7 nCPM)
- RAB39B: (cell type enhanced, 11.3 nCPM)
- FNBP1: (cell type enhanced, 883.6 nCPM)
- CAMK4 (calcium/calmodulin dependent protein kinase IV): (cell type enhanced, 687.4 nCPM)
- TSPYL2: (cell type enhanced, 325.3 nCPM)
- ENSG00000289809: (cell type enhanced, 74.3 nCPM)
- HELB: (cell type enhanced, 144.6 nCPM)
- RGPD2: (cell type enhanced, 21.0 nCPM)
- CCDC97: (cell type enhanced, 84.3 nCPM)
- TRGV9: (cell type enhanced, 6.3 nCPM)
- SH2D2A (SH2 domain containing 2A): (cell type enhanced, 79.2 nCPM)
- ZNF331: (cell type enhanced, 830.4 nCPM)
- ANKRD44: (cell type enhanced, 778.9 nCPM)
- CTLA4: (cell type enriched, 87.4 nCPM)
- MRPL1: (cell type enhanced, 229.9 nCPM)
- CD101: (cell type enhanced, 14.8 nCPM)
- LSP1: (cell type enhanced, 20.4 nCPM)
- CD3G: (cell type enriched, 299.5 nCPM)
- FLI1: (cell type enhanced, 223.2 nCPM)
- ZC3H12D: (cell type enhanced, 53.4 nCPM)
- P2RY10: (group enriched, 107.4 nCPM)
- CGAS: (cell type enhanced, 46.7 nCPM)
- GIMAP6: (cell type enhanced, 30.7 nCPM)
- IFITM1: (cell type enhanced, 105.8 nCPM)
- GIMAP7: (cell type enhanced, 187.0 nCPM)
- THEMIS (thymocyte selection associated): (cell type enriched, 130.2 nCPM)
- APOBEC3H: (cell type enhanced, 14.7 nCPM)
- LEPROTL1: (cell type enhanced, 517.6 nCPM)
- CD53: (cell type enhanced, 420.2 nCPM)
- LTB: (cell type enhanced, 11.0 nCPM)
- CEACAM21: (cell type enhanced, 5.1 nCPM)
- HLA-B: (cell type enhanced, 192.0 nCPM)
- TRAV13-1: (cell type enriched, 1.5 nCPM)
- CD7: (group enriched, 306.7 nCPM)
- TSC22D3 (TSC22 domain family member 3): (cell type enhanced, 1108.0 nCPM)
- H2AC15: (cell type enhanced, 11.8 nCPM)
- SHISAL2A: (cell type enhanced, 36.9 nCPM)
- STK17B: (cell type enhanced, 869.4 nCPM)
- RUNX3 (RUNX family transcription factor 3): (cell type enhanced, 517.6 nCPM)
- TRAV25: (cell type enriched, 1.2 nCPM)
- DEF6: (cell type enhanced, 84.4 nCPM)
- GZMH: (group enriched, 148.9 nCPM)
- SLFN12L: (group enriched, 270.1 nCPM)
- NR4A2: (cell type enhanced, 484.9 nCPM)
- ZNF80: (group enriched, 9.6 nCPM)
- CD28: (group enriched, 147.1 nCPM)
- FAM78A: (cell type enhanced, 32.8 nCPM)
- MFNG: (cell type enhanced, 35.3 nCPM)
- GZMK: (group enriched, 298.1 nCPM)
- CCDC88C (coiled-coil and HOOK domain protein 88C): (cell type enhanced, 219.9 nCPM)
- CD37: (cell type enhanced, 247.8 nCPM)
- TRGC2 (T cell receptor gamma constant 2): (cell type enhanced, 135.7 nCPM)
- GPSM3: (cell type enhanced, 6.3 nCPM)
- CYTIP: (cell type enhanced, 578.5 nCPM)
- CRTAM: (cell type enhanced, 127.6 nCPM)
- TRBV28: (cell type enhanced, 4.8 nCPM)
- WIPF1: (cell type enhanced, 468.9 nCPM)
- BTN3A3: (cell type enhanced, 24.1 nCPM)
- TRAF1: (cell type enhanced, 113.3 nCPM)
- SLC2A3: (cell type enhanced, 549.8 nCPM)
- ITGA4: (cell type enhanced, 336.8 nCPM)
- EVI2A: (cell type enhanced, 27.0 nCPM)
- CD48 (CD48 molecule): (cell type enhanced, 310.8 nCPM)
- TRAV19: (cell type enhanced, 1.1 nCPM)
- ULBP2: (cell type enhanced, 9.0 nCPM)
- ZNF831: (cell type enhanced, 274.4 nCPM)
- SPOCK2: (cell type enhanced, 239.7 nCPM)
- NCR3: (cell type enhanced, 13.1 nCPM)
- APOL3: (cell type enhanced, 36.6 nCPM)
- CD3E: (cell type enhanced, 424.7 nCPM)
- CCR4: (group enriched, 17.6 nCPM)
- DRAXIN (dorsal inhibitory axon guidance protein): (cell type enhanced, 4.3 nCPM)
- CCND3: (cell type enhanced, 774.2 nCPM)
- CBLB: (cell type enhanced, 1313.7 nCPM)
- B2M: (cell type enhanced, 3310.0 nCPM)
- TRMO: (cell type enhanced, 80.1 nCPM)
- BTN3A2: (cell type enhanced, 105.5 nCPM)
- CLEC2B: (cell type enhanced, 343.0 nCPM)
- TRGV4: (cell type enhanced, 2.8 nCPM)
- GBP5: (cell type enhanced, 78.1 nCPM)
- TRAV4: (group enriched, 5.4 nCPM)
- STK4: (cell type enhanced, 762.3 nCPM)
- TMEM71: (cell type enhanced, 109.6 nCPM)
- CDC42SE2: (cell type enhanced, 1260.2 nCPM)
- SH3KBP1: (cell type enhanced, 465.8 nCPM)
- GNG2: (cell type enhanced, 720.8 nCPM)
- LCK: (cell type enhanced, 256.2 nCPM)
- MYO1G: (cell type enhanced, 60.9 nCPM)
- ZFP36L2: (cell type enhanced, 1566.7 nCPM)
- GPR183: (cell type enhanced, 230.7 nCPM)
- CCR9: (cell type enhanced, 4.6 nCPM)
- APOBEC3C: (cell type enhanced, 3.2 nCPM)
- ETS1: (cell type enhanced, 738.6 nCPM)
- HCST: (cell type enhanced, 546.1 nCPM)
- GIMAP4: (cell type enhanced, 128.1 nCPM)
- PPP1R16B: (cell type enhanced, 569.7 nCPM)
- ARHGAP4: (cell type enhanced, 27.7 nCPM)
- CCL4: (cell type enhanced, 186.1 nCPM)
- S1PR5: (cell type enhanced, 10.8 nCPM)
- TXK: (cell type enhanced, 215.8 nCPM)
- TRAV17: (group enriched, 4.0 nCPM)
- UBASH3A: (cell type enhanced, 47.5 nCPM)
- H1-3: (cell type enhanced, 118.3 nCPM)
- GZMA: (group enriched, 478.1 nCPM)
- KLRC1: (group enriched, 107.0 nCPM)
- TRAV5: (cell type enriched, 1.2 nCPM)
- KCNA3: (cell type enhanced, 87.9 nCPM)
- PARVG (parvin gamma): (cell type enhanced, 54.6 nCPM)
- CD40LG (CD40 ligand): (cell type enhanced, 61.2 nCPM)
- BICDL1: (cell type enhanced, 257.0 nCPM)
- LAT: (cell type enhanced, 8.4 nCPM)
- IL10RA: (cell type enhanced, 113.9 nCPM)
- GPR132: (cell type enhanced, 110.2 nCPM)
- CDK17: (cell type enhanced, 381.5 nCPM)
- MAP4K1 (mitogen-activated protein kinase kinase kinase kinase 1): (cell type enhanced, 30.1 nCPM)
- KLHDC7B: (cell type enhanced, 3.1 nCPM)
- KLRB1: (group enriched, 643.7 nCPM)
- TC2N: (cell type enhanced, 233.2 nCPM)
- ARL4C: (cell type enhanced, 323.8 nCPM)
- GML (glycosylphosphatidylinositol anchored molecule like): (cell type enhanced, 12.5 nCPM)
- FCRL3 (Fc receptor like 3): (cell type enhanced, 10.3 nCPM)
- PCED1B (PC-esterase domain containing 1B): (cell type enhanced, 274.4 nCPM)
- BCL11B: (cell type enhanced, 674.6 nCPM)
- IL2RB: (cell type enhanced, 81.2 nCPM)
- ERAP2: (cell type enhanced, 88.1 nCPM)
- CST7: (cell type enhanced, 290.3 nCPM)
- IL17A: (cell type enriched, 26.1 nCPM)
- OASL: (cell type enhanced, 48.3 nCPM)
- PRKCH: (cell type enhanced, 971.6 nCPM)
- IL2: (group enriched, 17.9 nCPM)
- CCL4L2: (cell type enhanced, 25.4 nCPM)
- TRGV2: (group enriched, 5.7 nCPM)
- LPXN: (cell type enhanced, 165.9 nCPM)
- ITK: (cell type enhanced, 564.1 nCPM)
- CEMIP2: (cell type enhanced, 945.5 nCPM)
- KLRD1: (group enriched, 298.0 nCPM)
- PIK3IP1: (cell type enhanced, 229.7 nCPM)
- CD8A: (cell type enriched, 249.0 nCPM)
- PTGER4: (cell type enhanced, 218.1 nCPM)
- TRAV36DV7: (cell type enhanced, 1.0 nCPM)
- SATB1: (cell type enhanced, 227.6 nCPM)
- SARAF: (cell type enhanced, 1184.9 nCPM)
- OPRM1: (cell type enhanced, 69.5 nCPM)
- WAS: (cell type enhanced, 72.1 nCPM)
- OAS2: (cell type enhanced, 18.7 nCPM)
- LAX1: (cell type enhanced, 60.7 nCPM)
- RHOH: (cell type enhanced, 643.2 nCPM)
- GCSAM: (cell type enhanced, 1.2 nCPM)
- TMEM156: (cell type enhanced, 91.7 nCPM)
- RINL (Ras and Rab interactor like): (cell type enhanced, 7.9 nCPM)
- IRF4: (cell type enhanced, 67.8 nCPM)
- APBB1IP: (cell type enhanced, 420.4 nCPM)
- TTC24: (cell type enhanced, 4.6 nCPM)
- ITGB7 (integrin subunit beta 7): (cell type enhanced, 34.0 nCPM)
- WNT1: (cell type enhanced, 3.3 nCPM)
- SEPTIN1: (cell type enhanced, 96.3 nCPM)
- NKG7: (cell type enhanced, 527.2 nCPM)
- RFLNB: (cell type enhanced, 3.6 nCPM)
- TOX: (cell type enhanced, 466.3 nCPM)
- KCNAB2: (cell type enhanced, 110.1 nCPM)
- MDFIC: (cell type enhanced, 288.2 nCPM)
- GPR15: (group enriched, 19.9 nCPM)
- ZAP70: (cell type enhanced, 86.8 nCPM)
- TSPAN32 (tetraspanin 32): (cell type enhanced, 25.7 nCPM)
- PTPRCAP: (cell type enhanced, 6.6 nCPM)
- AOAH (acyloxyacyl hydrolase): (cell type enhanced, 864.3 nCPM)
- RNF125: (cell type enhanced, 23.4 nCPM)
- DOK2: (cell type enhanced, 96.2 nCPM)
- PSTPIP1: (cell type enhanced, 62.2 nCPM)
- APOBEC3G: (cell type enhanced, 103.7 nCPM)
- PITPNC1: (cell type enhanced, 1098.5 nCPM)
- P2RY8: (cell type enhanced, 221.6 nCPM)
- GPR18: (cell type enhanced, 31.9 nCPM)
- PTPN7: (cell type enhanced, 121.9 nCPM)
- ISG20: (cell type enhanced, 317.9 nCPM)
- RASA3: (cell type enhanced, 27.0 nCPM)
- SAMD3: (cell type enhanced, 233.6 nCPM)
- CREM: (cell type enhanced, 873.1 nCPM)
- ICAM3: (cell type enhanced, 120.4 nCPM)
- TNFSF14: (cell type enhanced, 35.9 nCPM)
- PIK3CD: (cell type enhanced, 132.6 nCPM)
- ITGB2: (cell type enhanced, 148.4 nCPM)
- MGAT4A: (cell type enhanced, 237.1 nCPM)
- BTLA (B and T lymphocyte associated): (cell type enhanced, 15.5 nCPM)
- NCKAP1L: (cell type enhanced, 86.7 nCPM)
- PPP2R5C: (cell type enhanced, 950.6 nCPM)
- CNOT6L: (cell type enhanced, 1249.6 nCPM)
- GIMAP2: (cell type enhanced, 48.5 nCPM)
- PSMB9: (cell type enhanced, 113.7 nCPM)
- SH2D1A: (cell type enhanced, 12.7 nCPM)
- CARD11: (cell type enhanced, 303.4 nCPM)
- PDE4A: (cell type enhanced, 187.5 nCPM)
- IL21R: (cell type enhanced, 96.6 nCPM)
- RAB33A: (cell type enhanced, 11.7 nCPM)
- ENSG00000255641: (group enriched, 8.5 nCPM)
- TRAT1: (cell type enhanced, 145.4 nCPM)
- GPRIN3: (cell type enhanced, 337.7 nCPM)
- PIK3R5: (cell type enhanced, 266.1 nCPM)
- KLRC4: (cell type enhanced, 3.1 nCPM)
- TBC1D10C: (cell type enhanced, 109.1 nCPM)
- GZMM (granzyme M): (group enriched, 137.0 nCPM)
- KLRC2: (cell type enhanced, 11.5 nCPM)
- HLA-F: (cell type enhanced, 128.5 nCPM)
- SOCS1: (cell type enhanced, 137.2 nCPM)
- TNFSF8: (cell type enhanced, 168.5 nCPM)
- SELPLG: (cell type enhanced, 58.8 nCPM)
- ITPKB: (cell type enhanced, 190.0 nCPM)
- TRGV5: (cell type enhanced, 3.5 nCPM)
- ENSG00000273047: (cell type enhanced, 3.5 nCPM)
- FCMR: (cell type enhanced, 99.7 nCPM)
- GPR174: (cell type enhanced, 105.1 nCPM)
- CCL5: (group enriched, 127.1 nCPM)
- PBX4: (cell type enriched, 336.6 nCPM)
- SEPTIN6: (cell type enhanced, 343.1 nCPM)
- SNX20: (cell type enhanced, 22.1 nCPM)
- EMB: (cell type enhanced, 362.8 nCPM)
- TGFB1: (cell type enhanced, 460.1 nCPM)
- SPNS3: (cell type enhanced, 20.4 nCPM)
- FOXP3: (cell type enhanced, 9.2 nCPM)
- GPR171: (cell type enhanced, 144.2 nCPM)
- IRGM: (cell type enhanced, 13.7 nCPM)
- CD5: (cell type enhanced, 65.7 nCPM)
- BTG1: (cell type enhanced, 2533.4 nCPM)
- FXYD7: (cell type enhanced, 16.2 nCPM)
- TNFAIP3: (cell type enhanced, 1132.9 nCPM)
- SYTL3: (cell type enhanced, 1637.4 nCPM)
- GPR82: (cell type enhanced, 15.3 nCPM)
- CRYBG1: (cell type enhanced, 571.5 nCPM)
- CASP8 (caspase 8): (cell type enhanced, 224.6 nCPM)
- ARHGDIB (Rho GDP dissociation inhibitor beta): (cell type enhanced, 718.7 nCPM)
- CCR5: (group enriched, 19.4 nCPM)
- ZC3HAV1: (cell type enhanced, 635.2 nCPM)
- IKZF3 (IKAROS family zinc finger 3): (group enriched, 314.3 nCPM)
- KLRK1: (group enriched, 12.0 nCPM)
- BIN2: (cell type enhanced, 172.2 nCPM)
- PDCD1 (programmed cell death 1): (cell type enriched, 2.0 nCPM)
- SIT1: (cell type enhanced, 66.8 nCPM)
- CXCR6: (cell type enhanced, 86.7 nCPM)
- TRBC1: (group enriched, 232.0 nCPM)
- GRAP: (cell type enhanced, 6.5 nCPM)
- MCUB: (cell type enhanced, 169.8 nCPM)
- S1PR4: (cell type enhanced, 49.7 nCPM)
- STK10: (cell type enhanced, 277.0 nCPM)
- IL21: (cell type enhanced, 3.0 nCPM)
- ACER1: (cell type enhanced, 9.4 nCPM)
- DOCK10 (dedicator of cytokinesis 10): (cell type enhanced, 649.9 nCPM)
- SKAP1: (cell type enhanced, 1058.7 nCPM)
- CXCR4: (cell type enhanced, 1587.5 nCPM)
- PZP: (cell type enhanced, 71.9 nCPM)
- TG: (cell type enhanced, 93.9 nCPM)
- CYTH4: (cell type enhanced, 44.2 nCPM)
- WNT10B: (cell type enhanced, 3.5 nCPM)
- IL26: (cell type enhanced, 14.3 nCPM)
- TRGV3: (cell type enriched, 3.4 nCPM)
- CTSW: (cell type enhanced, 191.7 nCPM)
- SASH3: (cell type enhanced, 43.8 nCPM)
- CHST11: (cell type enhanced, 729.0 nCPM)
- GIMAP5: (cell type enhanced, 8.1 nCPM)
- ADGRE5 (adhesion G protein-coupled receptor E5): (cell type enhanced, 510.8 nCPM)
- BTN3A1: (cell type enhanced, 78.2 nCPM)
- MCOLN2: (cell type enhanced, 65.6 nCPM)
- SPN: (cell type enhanced, 1.3 nCPM)
- MYBL1: (cell type enhanced, 171.1 nCPM)
- JAML: (cell type enhanced, 160.5 nCPM)
- RFTN1: (cell type enhanced, 231.8 nCPM)
- IKZF1: (cell type enhanced, 675.2 nCPM)
- ITM2A (integral membrane protein 2A): (cell type enhanced, 195.2 nCPM)
- CXCR3: (group enriched, 40.1 nCPM)
- IL32: (cell type enhanced, 983.9 nCPM)
- RCAN3: (cell type enhanced, 168.1 nCPM)

Gene class: Elevated expression in T-cells (cell type)
